Organism: Mus musculus
Source: Alliance of Genome Resources disease annotations
Evidence codes: IEA electronic annotation

Associated genes (1):
- Foxp2 (forkhead box P2): implicated via orthology, IEA based on FOXP2 (Hsa)

Disease: speech-language disorder-1
A speech disorder characterized by severe orofacial dyspraxia resulting in largely incomprehensible speech that has material basis in heterozygous mutation in FOXP2 on 7q31.1.
Identifier: DOID:0111275
Synonyms: childhood apraxia of speech; developmental apraxia of speech; FOXP2-RELATED CONDITION; SPCH1; speech and language disorder with orofacial dyspraxia; speech-language disorder type 1
Parent terms: is a autosomal dominant disease; is a apraxia; is a Language Development Disorders; is a speech disorder
